Organism: Homo sapiens
Source: ChEA3 tissue library, other lower GI
Content: genes co-expressed with the factor in samples of this tissue

Co-expressed genes (300):
MYO1A, DQX1, CHP2, DHRS11, DDC, SLC5A9, CDHR2, EPS8L3, FABP1, TMEM253, MOGAT2, PCK2, IL17RE, C1orf115, NHERF4, TMEM150B, KHK, PRAP1, FBP1, SLC6A19, VIL1, ABCG8, NGEF, VILL, MYO7B,
DGAT1, CIMAP2, CYP4F12, CES2, PBLD, ERICH4, PLCB3, CEACAM18, SMIM24, TRIM10, TM6SF2, PTPRH, LMTK1, ACOX2, SLC51B, PLA2G12B, TMPRSS2, PEPD, PRR15L, CCL15, MYO5B, SLC28A1, GSTA1, HEBP1, SFRP5,
HKDC1, CAPN13, RAPGEFL1, SLC25A20, RBP2, NPC1L1, CRYL1, KCNK5, CGN, TKFC, GPRIN2, IGSF23, EPHX2, USH1C, TNIK, SOWAHA, SMPD3, GSDMB, MTMR11, ZNF488, SCAMP5, GDPD2, PLEKHG6, GPD1, SLC5A1,
RAB17, OIT3, CDHR5, EXOC3L4, ANKS4B, CLRN3, CYP27A1, MISP, SLC36A1, CKMT1B, CIDEB, TLDC2, SLC25A5, ZBTB7B, CREB3L3, PLEKHA7, OTC, ANO9, MYO15B, TMEM82, TEP1, ANPEP, SLC2A5, GUCD1, PRKCD,
SLC39A5, EPB41L4B, MLXIPL, RPS6KA1, INAVA, CARD10, ARHGEF16, LPIN2, P2RY2, ALS2CL, GRAMD1B, CDC42BPG, CYP2C18, CMBL, PLEKHS1, PFKFB4, SLC5A11, SIGLEC12, MGAT4B, RETSAT, GRAMD4, AKR1C3, PNLIPRP2, ACSS2, ACSS1,
CAMK2G, PPP1R14D, REEP6, IFNLR1, AQP7, SLC6A20, DOK4, NAT8B, CORO2A, EPB41L3, SLC2A7, NHERF1, ACO2, TNFRSF11A, SGK2, TMT1B, SLC46A1, TIGD3, TSPAN8, VDR, LGALS4, ABCG5, ELL3, DGKQ, TSPO2,
CKMT1A, AOC1, CTD-2085J24.5, AFG3L2, APOBEC1, GATA4, AKR1B10, SLC6A7, CHAD, GBA3, KLC4, CDH17, LCT, SUCLG1, SEPHS2, NLRP6, ISX, SLC17A4, MTARC2, DEPDC7, PRAG1, TMEM74B, AKR7L, SCARB1, MYO1D,
KBTBD11, PDX1, CYP2D6, KRT20, TNFRSF14, MYH14, SOWAHB, RBM47, SDHB, APOC3, CLDN15, ZZEF1, SLC22A23, TRIM14, MAB21L4, GATA5, SPACA4, HECTD3, CDKN2B, CDK18, SLC13A2, ARHGAP27, NAT2, CPNE6, AMN,
IYD, TRIM15, HNF4A, KRT2, NAGS, KIFC3, SCP2, PTK2B, ATP1A1, GATM, TDP2, HACL1, PTGR1, PARP12, ACY3, ALDH3A2, TM4SF5, ZNF511-PRAP1, ACY1, CHN2, CYP2C9, MICALL2, PPARA, TUBAL3, ADI1,
AC098828.3, VIPR1, RALGPS1, ADTRP, PCK1, MYRFL, B3GALT5, GIPC2, MEP1A, ACOX1, CBR1, INPP5J, LRRC66, GUCY2C, FAM3B, TMEM164, OGDH, BEGAIN, HHLA2, EXOC3, PRKCZ, IDH3A, SLC15A1, AL135787.1, GALNT6,
CDX2, ACTG1P22, ANKRD9, CYP3A5, GPAT3, HTR4, EPCAM, DNASE1, GPR35, AC009014.3, HAPLN4, TM4SF20, PTGER4, PCYT1A, SLC16A5, ABHD6, RP11-644F5.15, BTNL8, HADHA, OSBPL7, DGKA, C1orf226, ZG16, HSD17B11, AKAP1,
NPY6RP, SDHD, TPRN, SMLR1, NHSL1, ANXA13, TRIM3, CES3, BNIP5, GPT, GNA11, ACAA2, CRACD, EPS8L2, CASP16P, CLDN23, CASP7, OMP, SEMA4G, LTK, MMP28, OTOP3, MAPK13, EVPLL, MUC3A

Transcription factor: NR1I2 (nuclear receptor subfamily 1 group I member 2)
